Organism: Gallus gallus
Source: Gene Ontology annotations
Aspect: cellular component
Evidence codes: IBA biological aspect of ancestor; IEA electronic annotation

Genes annotated directly (2):
- RAB10 (RAB10, member RAS oncogene family): is active in, IBA
- RAB10L (Ras-related protein Rab-10-like): is active in, IBA

Genes annotated directly: located in, IEA (7):
- BICD1 (BICD cargo adaptor 1)
- ATP8A1 (ATPase phospholipid transporting 8A1)
- STX7 (syntaxin 7)
- APP (amyloid beta precursor protein)
- NCSTN (nicastrin)
- APLP2 (amyloid beta precursor like protein 2)
- SYT7 (synaptotagmin VII)

Further genes annotated to more specific terms (278):
A0A8V0X654, A0A8V0Y343, A0A8V0Y4I2, A0A8V0Y7Z6, A0A8V0YDX3, A0A8V0Z2H4, A0A8V0ZNI0, A0A8V1AB59, A0A8V1ADX9, ABCA3, ABHD2, ACRBP, ACRL, ADAM8, ADRB1, AMPH, ANP32E, ANXA11, ANXA4, ANXA7, AP1B1, AP2M1, APOLD1, ARPC2, ATM,
ATP6AP2, ATP6V0A1, ATP6V0A2, ATP6V0C, ATP6V1A, ATP6V1B2, ATP6V1G1, ATP6V1G3, ATP8B3, ATP8B4, AvBD1, AVP, BCL2L1, BDNF, BIN1, BLOC1S6, BORCS5, BRCA2, BSG, CA4, CACNA2D1, CADM1, CALCR, CALR, CALR3,
CAPN11, CARTPT, CAV1, CAV2, CBARP, CFAP65, CHGA, CHGB, CLTA, CLTB, CLU, COPS4, COPS5, CPE, CPLX3, CRHBP, CTSL2, CYB561, DBH, DEFB4A, DISC1, DLD, DLG2, DMXL2, DNAJC5,
DNASE1, DNM1, DNM1L, DTNBP1, DVL1, ECE1, ENKUR, EPHA5, EXOC3L1, F5, FGB, FGG, FNDC3A, FSTL4, FZD8, GAL, GH, GHRHR, GHRL, GIPC1, GNS, GOLGA1, GRIN2B, GRP, HEXA,
HEXB, HPS4, HSPD1, HYAL3, ICA1, IFT20, IGF1, IMPAD1, IQUB, ITPR1, ITPR2, ITPR3, KIRREL3, LAMP1, LAMP2, LAMP5, LOC101750376, LOC107049953, LOC415414, LOC423176, LOC425470, LOC428867, LRGUK, LRRK2, MCTP1,
MCTP2, MEPE, MMRN1, MORN3, MOXD1, MYH10, MYH9, MYO5A, NCF2, NGF, NPY, OLFM4, OPNP, OTOF, OXT, P46157, PARK7, PCSK1, PDYN, PENK, PHAF1, PHF24, PICALM, PICALML, PICK1,
PLA2G10, PLAT, PLCB2, PLCZ1, PNLIPRP1, POMC, POMT1, PPT1, PTPRD, PTPRN, PTPRS, RAB11FIP5, RAB14, RAB26, RAB2A, RAB3A, RAB3C, RAC1, RACGAP1, RAP1B, ROGDI, RPH3A, SCAMP5, SCG2, SCG3,
SCG5, SCNN1A, SEPTIN2L, SEPTIN4, SEPTIN6, SLC17A5, SLC17A8, SLC17A9, SLC18A2, SLC18B1, SLC2A14, SLC30A2, SLC30A3, SLC30A5, SLC30A8, SLC32A1, SLC35D3, SLC35F1, SLC35G2, SLC40A1, SLC5A7, SLC6A17, SLC9A8, SLIRP, SNAP25,
SNAP91, SPACA1, SPACA9, SPAG17, SPAM1, SPATA16, SPX, STK31, STON1, STON2, STX10, STX1A, STXBP1, STXBP5L, SV2A, SV2B, SV2C, SVOP, SYN2, SYN3, SYNGR1, SYNGR2, SYP, SYPL1, SYPL2,
SYT1, SYT10, SYT11, SYT12, SYT13, SYT15, SYT17, SYT2, SYT4, SYT6, SYT8, SYT9, SYTL1, SYTL2, SYTL2L, SYTL3, SYTL4, SYTL5, TAFA4, TCIRG1, TCP11, TCTEX1D4, TEKT3, TF, THBS1,
THBS2, TMED10, TMEM163, TMEM184A, TMEM230, TMPRSS12, TOR1A, TPRG1L, TRAPPC4, TRH, TRIM36, TRIM9, TRIP11, TSNARE1, UBE3A, UNC13A, UNC13D, USP8, VAMP1, VDAC2, VPS13A, VPS13B, VPS13C, VPS33B, VWF,
WFS1, ZPBP1, ZPBP2

GO term: secretory vesicle
A cytoplasmic, membrane bound vesicle that is capable of fusing to the plasma membrane to release its contents into the extracellular space.
Identifier: GO:0099503
Parent terms: is a cytoplasmic vesicle
Child terms with annotated genes: secretory granule (170); exocytic vesicle (130)
